Organism: Mus musculus
Source: Gene Ontology annotations
Aspect: cellular component
Evidence codes: IDA direct assay

Genes annotated directly (2):
- Eng (endoglin): located in, IDA PMID:20978343
- Anxa5 (annexin A5): located in, IDA PMID:20978343

GO term: endothelial microparticle
A blood microparticle that is derived from, and contains membrane receptors as well as other proteins characteristic of, an endothelial cell.
Identifier: GO:0072563
Parent terms: is a blood microparticle
